Organism: Gallus gallus
Source: Gene Ontology annotations
Aspect: biological process
Evidence codes: IBA biological aspect of ancestor; IEA electronic annotation; IMP mutant phenotype; ISS sequence or structural similarity

Genes annotated directly (4):
- PTK2 (protein tyrosine kinase 2): involved in, IMP PMID:15340073
- PTPRJ (protein tyrosine phosphatase, receptor type J): involved in, ISS
- THY1 (Thy-1 cell surface antigen): involved in, IBA; IEA
- VEGFA (vascular endothelial growth factor A): involved in, ISS

Genes annotated directly: involved in, IEA (12):
- A0A8V1AFM6
- ABL1 (ABL proto-oncogene 1, non-receptor tyrosine kinase)
- ANKRD28 (ankyrin repeat domain 28)
- COL16A1 (collagen type XVI alpha 1 chain)
- FERMT2 (fermitin family member 2)
- ITGB1BP1 (integrin subunit beta 1 binding protein 1)
- KDR (kinase insert domain receptor)
- MYOC (myocilin)
- NRP1 (neuropilin 1)
- PPM1F (protein phosphatase, Mg2+/Mn2+ dependent 1F)
- RAC1 (ras-related C3 botulinum toxin substrate 1 (rho family, small GTP binding protein Rac1))
- TEK (TEK receptor tyrosine kinase)

GO term: positive regulation of focal adhesion assembly
Any process that activates or increases the frequency, rate or extent of focal adhesion assembly, the establishment and maturation of focal adhesions.
Identifier: GO:0051894
Synonyms: up regulation of focal adhesion formation; up-regulation of focal adhesion formation; upregulation of focal adhesion formation
Parent terms: is a positive regulation of cell-matrix adhesion; is a regulation of focal adhesion assembly; is a positive regulation of cell-substrate junction organization; is a positive regulation of cell junction assembly
Regulates: positively regulates focal adhesion assembly
